Organism: Homo sapiens
Source: ChEA3 tissue library, prostate
Content: genes co-expressed with the factor in samples of this tissue

Co-expressed genes (300):
SMIM9, RP11-245G13.1, RP11-375D13.1, RP11-768G3.1, OR5BE1P, OR2T4, MTCYBP2, FAM8A6P, AC084121.14, RP11-170L3.6, RP4-668E10.2, GS1-115M3.4, OPN5, HLA-DQB3, RP11-111A24.2, OR1AA1P, RP11-454K7.2, DPPA5P2, IGLVI-70, CRIPTOP4, TRAJ39, LRRC34P1, OR4D6, FP325317.1, GCM2,
OR1N2, DASS-397D15.4, MTCO1P20, RP11-603B24.6, RPL5P21, CLUHP8, RP11-107P7.2, CBX1P2, RP3-474G15.1, STARP1, EEF1A1P40, MTCO1P43, RPL36P20, TOMM20P3, IGKV1OR22-1, DDX43P2, PRSS3P3, IGLVIV-53, CTD-2530H12.5, IGHVIII-11-1, MTND5P23, RP4-614C10.1, RP11-697E23.1, CYP2A7, OR10K1,
CYP51A1P3, SLC26A5, RP11-118N24.2, TRBV8-1, IGHVII-33-1, TAAR8, RP11-552J9.9, PLXDC1, PHLDB3, AC092013.1, VIPR1, GRAMD4P3, RP11-453O22.1, RP11-274M17.2, TRPM4, TMEM91, SERF1AP1, RP11-401F2.2, UBTFL7, ACSS1, CBLL2, ZNF965P, PTPRN2, KLF2P3, ARHGAP8,
SDK2, KCNMB1, TRAV12-1, TTLL3, SLC27A1, GTF2IRD2B, VAMP2, PNPLA7, LAIR2, GGT5, RP11-101K23.1, RABEP2, APCDD1, ZNF875, S100G, ELOCP14, ELOCP7, PHYHD1, TRBV12-1, RP11-535I24.2, MTND2P11, MFAP4, WFDC1, ELOCP23, JAM2,
TNS2, OSTCP8, MYO1F, CTD-2007H13.1, RP1-90J4.3, RP13-619I2.2, OGG1, TNRC6C, GNPTG, TRIM56, BBS1, OR8K3, RP11-864N7.1, RP11-111F5.6, RP11-640A1.4, UPF3A, OR4A3P, STAG3L3, TRAPPC12, RP11-81H14.4, AC006133.3, AC009518.3, BGN, DIP2A, GSTM2,
C16orf54, NRDE2, DIPK2B, GULOP, RP11-347C18.4, HSBP1P1, CBFA2T2, PTF1A, RTL3, IGKV3-34, PROB1, ZNF814, MRPS5P4, RAB11AP2, ZBTB16, CYP2D6, CTD-2583A14.11, NTN5, ADD1, MYO15B, ZSCAN18, POU6F1, IGFN1, RRP7BP, AMT,
SERHL2, GABBR1, WNK4, ALDH7A1, TCF21, EFCAB12, EMP2, PPP1R13B, SYT17, CTB-23I7.1, KLF2P2, RABL2B, PRELP, C2CD3, ACTA2, RP11-498M14.2, ISLR, CERS4, UGT2A1, SORBS2, SYT7, BOC, RAMP2, HLA-V, RP11-986E7.2,
ADCY2, PPP4R3C, ENG, FAM90A11, ADCY4, CCL5, GTF2IRD2, DOP1B, NEIL1, POTEC, FBLN5, EZH1, POTEI, MTCO2P27, EVL, RP13-539F13.2, MPPED2, CD74, OR52S1P, CLIP3, SPDYE11, HLA-DPB1, LRRC37A2, CERS5, PLVAP,
CAMKK2, MOXD1, ECHDC2, CUX2, MGP, CCDC159, MTRFR, LIMS2, PXMP4, RP11-662B19.1, ITGA11, MCF2L, ZNF552, BCAS1, POLR2J3, GABARAPL3, CTD-2057J6.1, GSDMB, NWD1, PRRT2, ACAP1, SERPING1, MATN2, PDGFRB, HGSNAT,
SZT2, GRAMD4P4, RPS24P12, PHF21B, INSR, XAF1, ENTREP1, RP11-467J12.3, RP11-344G13.2, APOL4, ENOSF1, ATXN2, HECTD4, SFRP2, ELN, FBLN1, C15orf40, HLA-DPA1, TRPM8, SPTBN4, CTD-2343P13.1, OPHN1, RP11-640N20.5, AP000347.2, MZB1,
OR51F3P, CYP4F30P, AQP1, RP11-927P21.11, SHC2, FLCN, MTRNR2L11, A2M, CRMP1, RP11-974F13.5, MAPK10, RILPL2, HLA-DOA, HSF4, MLPH, ZNF471, ALDH1A2, LCAT, PTPN18, CHST12, RP11-325L12.3, RP11-124L9.1, RILPL1, PALM, CHD6,
NPIPB5, PARD3B, CRY2, TCF25, SLC25A42, RP1-72A23.3, TMPRSS2, ANGPTL2, NXPH3, FRMD4A, COMP, TMEM130, ADGRA2, SLC16A8, GRAMD4P2, ADRB1, PDZRN3, IQSEC1, CATSPER2, RP11-443B9.1, LA16C-3G11.7, DLGAP1, STAT6, NSUN5P1, RP11-179G8.1

Transcription factor: PROP1 (PROP paired-like homeobox 1)
